regulation of reactive oxygen species biosynthetic process
Sus scrofa, Gene Ontology annotations

Any process that modulates the frequency, rate or extent of reactive oxygen species biosynthetic process.

Identifier: GO:1903426
Synonyms: regulation of reactive oxygen species anabolism; regulation of reactive oxygen species biosynthesis; regulation of reactive oxygen species formation; regulation of reactive oxygen species synthesis
Parent terms: is a regulation of biosynthetic process; is a regulation of reactive oxygen species metabolic process
Regulates: regulates reactive oxygen species biosynthetic process
Child terms with annotated genes: regulation of hydrogen peroxide biosynthetic process (4); negative regulation of reactive oxygen species biosynthetic process (8); positive regulation of reactive oxygen species biosynthetic process (8)
Aspect: biological process
Evidence codes: IBA biological aspect of ancestor; IEA electronic annotation

Genes annotated directly (1):
- PIKFYVE (phosphoinositide kinase, FYVE-type zinc finger containing): involved in, IBA; IEA

Genes annotated directly: involved in, IEA (6):
ALOX5, ARG2, CCN6, HVCN1, SLC25A33, SPHK2

Further genes annotated to more specific terms (16):
- ABCD1 (ATP binding cassette subfamily D member 1)
- ABCD2 (ATP binding cassette subfamily D member 2)
- ADGRB1 (adhesion G protein-coupled receptor B1)
- CYBA (cytochrome b-245 alpha chain)
- DUOXA1 (dual oxidase maturation factor 1)
- DUOXA2 (dual oxidase maturation factor 2)
- FAS (Fas cell surface death receptor)
- HIF1A (hypoxia inducible factor 1 subunit alpha)
- INS (insulin)
- LOC100513450 (P antigen family member 4)
- MPV17L (MPV17 mitochondrial inner membrane protein like)
- PRL (prolactin)
- RAB27A (RAB27A, member RAS oncogene family)
- RHOA (ras homolog family member A)
- TLR4 (toll like receptor 4)
- TLR6 (toll like receptor 6)
